Organism: Saccharomyces cerevisiae S288C
Source: Saccharomyces Genome Database phenotype annotations

Genes whose perturbation gives this phenotype (1):
- HIS3 (imidazoleglycerol-phosphate dehydratase HIS3): unspecified, classical genetics, due to a defect in IGP dehydrase, a step in histidine biosynthesis PMID:14190241

Phenotype: chemical compound accumulation: increased (D-erythro-1-(imidazol-4-yl)glycerol 3-phosphate(2-))
Parent terms: is a chemical compound accumulation: increased
